Cell type: Stressed stroma, Ovary
Species: Homo sapiens
Database: singleCellBase
Papers: Single-cell reconstruction of follicular remodeling in the Human adult ovary
Tissue: Ovary

Markers, PMID 31320652 (2):
XBP1, SELENOK
